# metaphase chromosome alignment

Organism: Rattus norvegicus
Source: Gene Ontology annotations
Aspect: biological process
Evidence codes: IBA biological aspect of ancestor; IEA electronic annotation; ISO sequence orthology; ISS sequence or structural similarity

A chromosome localization process whereby chromosomes are positioned in a specific order and orientation at the metaphase plate (spindle equator), during chromosome segregation. This alignment ensures that each daughter cell will receive the correct number of chromosomes during cell division.

Genes annotated directly (10):
- Ndc80 (NDC80 kinetochore complex component): acts upstream of or within, ISO | involved in, ISO
- Spice1 (spindle and centriole associated protein 1): involved in, IBA; ISO
- Cenpq (centromere protein Q): involved in, ISS; IBA; ISO
- Map1s (microtubule-associated protein 1S): involved in, ISO
- Kif2c (kinesin family member 2C): involved in, ISS; ISO
- Cenpf (centromere protein F): involved in, IBA; IEA; ISO
- Asb7 (ankyrin repeat and SOCS box-containing 7): acts upstream of or within, ISO
- Kif22 (kinesin family member 22): involved in, ISS; IEA; ISO
- Incenp (inner centromere protein): involved in, IBA
- Kif2b (kinesin family member 2B): involved in, ISS; ISO

Genes annotated directly: involved in, IEA; ISO (7):
Ska3 Gem Ska1 Cenpe Trappc12 Meioc Sack1d

Further genes annotated to more specific terms (71):
Abraxas1, Abraxas2, Ankrd53, Aurkb, Becn1, Bod1, Brca2, Bub3, Ccdc66, Ccnb1, Cdc23, Cdca8, Cdt1, Cenpc, Cenpv, Cep57, Cep57l1, Champ1, Chmp1a, Chmp1b, Chmp2a, Chmp2b, Chmp3, Chmp4b, Chmp4c,
Chmp5, Chmp6, Chmp7, Cul3, Dctn2, Eml3, Eml4, H3f3a, H3f3al3, H3f3b, H3f3bl2, Kif14, Kif18a, Kifc1, Knl1, Kpnb1, Mapre1, Mis12, Mlh1, Mxd3, Nudc, Nuf2, Nup62, Pibf1, Pinx1,
Psrc1, Rab11a, Rab24, Rb1, Rrs1, Seh1l, Septin1, Sgo1, Ska2, Spc24, Spc25, Spdl1, Tex14, Ttk, Ube2m, Vps4a, Vps4b, Wapl, Zfp207, Zw10, Zwint

Identifier: GO:0051310
Parent terms: is a chromosome localization; part of nuclear chromosome segregation
Child terms with annotated genes: mitotic metaphase chromosome alignment (57); attachment of spindle microtubules to kinetochore (32); meiotic metaphase chromosome alignment (6)
